# phosphatidylcholine-sterol O-acyltransferase activity

Organism: Macaca mulatta
Source: Gene Ontology annotations
Aspect: molecular function
Evidence codes: IBA biological aspect of ancestor; IEA electronic annotation

Catalysis of the reaction: phosphatidylcholine + a sterol = a sterol ester + 1-acylglycerophosphocholine.

Genes annotated directly (1):
- LCAT (lecithin-cholesterol acyltransferase): enables, IBA; IEA

Identifier: GO:0004607
Parent terms: is a acyltransferase activity, transferring groups other than amino-acyl groups
